Midface hypoplasia-hearing impairment-elliptocytosis-nephrocalcinosis syndrome
Homo sapiens, Orphanet rare diseases and associated genes

Identifier: ORPHA:688581
Parent terms: is a Multiple congenital anomalies/dysmorphic syndrome without intellectual disability; is a Rare syndromic genetic deafness; is a Genetic renal tubular disease; is a Rare constitutional hemolytic anemia; is a Genetic multiple congenital anomalies/dysmorphic syndrome without intellectual disability; is a Rare renal tubular disease

Associated genes (1):
- AMMECR1 (AMMECR nuclear protein 1): disease-causing germline mutation(s), PMID:27811305 PMID:28089922
